MP:0008719 impaired neutrophil recruitment
Mus musculus, Enrichr library MGI Mammalian Phenotype 2017

Set type: genes associated with a phenotype

Genes (40):
Adora3, Alox5, Alox5ap, B4galt1, C5ar1, Cav1, Ccr1, Cd44, Cdh5, Chi3l1, Cmklr1, Ctsc, Cxcr2, Fcgr2b, Flot1, Fut7, Gsn, Icam1, Il13, Il17ra, Il6, Itgb2, Kit, Lgals3, Ly96,
Mmp28, Pde4b, Pde4d, Pik3cg, Pik3r5, Prex1, Ptn, Rasgrp2, Rock1, Sele, Sell, Selp, St3gal6, Ticam1, Trpm2
